# selenium binding (GO:0008430)

Organism: Mus musculus
Source: miEAA, GO Annotations indirect mature

microRNAs (8):
mmu-miR-301b-3p mmu-miR-297a-5p mmu-miR-3473c mmu-miR-17-5p mmu-miR-34b-5p mmu-miR-19b-3p mmu-miR-758-3p mmu-miR-181a-5p
